# PMC6753173 F5

Organism: Homo sapiens
Source: Enrichr library PFOCR Pathways 2023
Set type: genes read from a pathway figure of a published paper
Resource: https://pfocr.wikipathways.org/

Genes (9):
IFIT3B, STAT1, STAT2, IFNAR1, TYK2, IFIT3, JAK1, IFNAR2, IRF9

Study: PMC6753173
